Organism: Canis lupus familiaris
Source: Gene Ontology annotations
Aspect: cellular component
Evidence codes: IBA biological aspect of ancestor; IEA electronic annotation; ISS sequence or structural similarity

Genes annotated directly (4):
- ATM (ATM serine/threonine kinase): is active in, IEA | located in, IEA
- ECI2 (enoyl-CoA delta isomerase 2): is active in, IBA
- ACOT8 (acyl-CoA thioesterase 8): is active in, IBA; IEA | located in, IEA
- CAT (catalase): located in, ISS; IEA

Genes annotated directly: is active in, IEA (4):
IDH1 PIPOX HSD17B4 CRYM

Genes annotated directly: located in, IEA (10):
A0A8I3PI24 AGXT HAO1 IDE LONP2 NUDT7 PEX5 PEX7 PRDX5 TYSND1

Genes annotated directly: is active in, IBA | located in, IEA (4):
- DDO (D-aspartate oxidase)
- HAO2 (hydroxyacid oxidase 2)
- DAO (D-amino acid oxidase)
- MLYCD (malonyl-CoA decarboxylase)

GO term: peroxisomal matrix
The volume contained within the membranes of a peroxisome; in many cells the matrix contains a crystalloid core largely composed of urate oxidase.
Identifier: GO:0005782
Synonyms: peroxisomal lumen
Parent terms: is a microbody lumen; part of peroxisome
